Organism: Sus scrofa
Source: Gene Ontology annotations
Aspect: biological process
Evidence codes: IBA biological aspect of ancestor; IEA electronic annotation

Genes annotated directly (1):
- CD244 (CD244 molecule): involved in, IBA; IEA

Genes annotated directly: involved in, IBA (18):
A0A4X1W6J7, A0A5G2QHB7, A0A8W4F7R3, IFN-ALPHA-1, IFN-ALPHA-10, IFN-ALPHA-15, IFN-ALPHA-8, IFN-DELTA-2, IFN-DELTA-6, IFN-OMEGA-2, IFN-OMEGA-5, IFN-OMEGA-7, IFNB1, IFNE, LOC100155760, LOC100156936, LOC100737904, P49879

Further genes annotated to more specific terms (2):
- CORO1A (coronin 1A)
- VAMP7 (vesicle associated membrane protein 7)

GO term: natural killer cell activation involved in immune response
The change in morphology and behavior of a natural killer cell resulting from exposure a cytokine, chemokine, cellular ligand, or soluble factor, leading to the initiation or perpetuation of an immune response.
Identifier: GO:0002323
Parent terms: is a lymphocyte activation involved in immune response; is a natural killer cell activation; part of innate immune response
Child terms with annotated genes: natural killer cell degranulation (2)
